perinatal necrotizing enterocolitis
Caenorhabditis elegans, Alliance of Genome Resources disease annotations

ENTEROCOLITIS with extensive ulceration (ULCER) and NECROSIS. It is observed primarily in LOW BIRTH WEIGHT INFANT.

Identifier: DOID:8677
Synonyms: NEC; necrotizing enterocolitis; necrotizing enterocolitis in fetus or newborn; perinatal necrotising enterocolitis; pseudomembranous enterocolitis in newborn
Parent terms: is a Enterocolitis
Evidence codes: IEA electronic annotation

Associated genes (7):
- bec-1 (Beclin homolog): marker via orthology, IEA based on BECN1 (Hsa)
- rme-2 (EGF-like domain-containing protein): implicated via orthology, IEA based on Egf (Rno)
- tol-1 (TIR domain-containing protein): marker via orthology, IEA based on Tlr4 (Rno)
- zoo-1 (Tight junction protein ZO-1): marker via orthology, IEA based on Tjp1 (Rno)
- dct-1 (NIP3 homolog): marker via orthology, IEA based on BNIP3 (Hsa)
- parp-1 (Poly): marker via orthology, IEA based on PARP1 (Hsa); IEA based on Parp1 (Rno)
- nsy-1 (Mitogen-activated protein kinase kinase kinase nsy-1;mitogen-activated protein kinase kinase kinase): marker via orthology, IEA based on MAP3K5 (Hsa)
